Organism: Homo sapiens
Source: Harmonizome dataset CTD Gene-Disease Associations
Set type: disease
Association: gene-disease associations by manual literature curation
Measurement: association by literature curation

Genes (345):
INS, TNF, IFNG, CASP3, REN, CYP3A4, FOS, IL6, IL1B, MAPK1, NPPA, KCNH2, MAPK3, SLC22A2, BCL2, CAT, NOS2, BAX, CYP2D6, ABCB1, POMC, SLC22A1, AGT, PRL, BDNF,
RELA, IL10, EDN1, SLC22A3, ADRB2, CYP1A2, VEGFA, CCL2, ADRB1, EGR1, NPY, CXCL8, FAS, TGFB1, AVP, AKT1, JUN, DRD2, CALCA, CRH, CASP9, ICAM1, DRD1, HMOX1, NFKB1,
NOS3, SOD2, MAPK8, CASP7, CASP8, NGF, TAC1, NFKBIA, TH, NPPB, PTGS2, CYP2C9, IL2, SOD1, MAOA, MMP9, TP53, CYP1A1, STAT3, PARP1, BCL2L1, ASNS, CYP3A5, ABCC3, CYP2C19,
VCAM1, CXCL1, NR1I2, TIMP1, NUPR1, CYP2E1, GABRA1, MPO, SLC22A4, OXT, GSK3B, CYP2B6, CLU, CAMK2A, IL1A, NR3C1, GSTP1, PENK, COL1A1, GABRG2, FGF2, GFAP, ABCC4, IL12B, EGFR,
ABCB11, MMP2, IL4, TGFB2, MYC, CREB1, CCND1, IGF1, MAP2K1, ABCC2, PRKCE, CREM, LEP, CXCL2, GH1, HIF1A, FASLG, MAPK14, SLC22A7, ALDH1A1, UGT1A1, OPRM1, CTSL, DUSP1, CYP2C8,
ABCG2, NR0B2, CYP1B1, F3, NR3C2, DDIT3, MYH7, CTNNB1, BNIP3, ATP2A2, CYCS, CHRNA4, HSD11B2, SERPINE1, SLC6A4, PER1, ACHE, RYR2, NOS1, STAR, ARC, SLC2A3, ADRB3, GNAS, FOSB,
PLCG1, HTR3A, CHRNB2, TNFRSF1A, S100A9, IL12A, DBH, HMGCS1, APP, HOMER1, SPP1, GABRB3, JUNB, RGS2, PLA2G4A, TLR4, GJA1, CDKN1A, CDKN1B, FNDC4, GCG, GAD1, CCN1, GRIN2A, PRLR,
LDLR, ALB, SLC22A8, PRKCA, GCLC, DEPP1, FOSL2, CCL3, GABRB1, GSTM3, BIRC5, GNAI2, IL18, ASAH1, G6PD, BAD, UCHL1, GADD45A, DDIT4, FN1, ACE, S100A8, ADRA1B, THY1, HTR1A,
SLC22A5, PRKCD, ATP1A1, PPARA, ABCC1, GPX1, BCL2L11, FOXO1, CFLAR, HCN4, LPL, TNFSF10, LSS, MSMO1, MTOR, COMT, LHB, COL3A1, PCNA, EDNRB, ACTA2, GSTM2, HDC, CHRM4, EGF,
TAGLN, SGK1, GAL, SLC22A6, CDH11, NTF3, SQLE, EGR2, CAPN2, ADRA1D, SULT1A1, PLAT, ADRA2A, ACTB, CSF2, CES2, ORM2, ARRB2, CASP2, INHBE, HSPA5, WIPI1, PKLR, HSD11B1, CTSD,
CYP2A6, S100B, CEBPB, SCD, CX3CL1, JAK1, GAP43, ALDH2, ITGB1, CP, EPO, APAF1, CASP1, SLC8A1, ODC1, RAC1, CHRM3, ERP29, OPRK1, S100A4, GABRA4, GHRL, KDR, CXCL10, KLF4,
ADCY5, GSR, IL2RA, ANXA1, VCAN, PTGS1, HRH1, MAPK9, ST13, EIF4EBP1, EIF2AK3, SLC2A1, SCN5A, HSPA8, CCN2, MMP1, MMP13, GATA4, CDK2, CES1, CASP4, RGS4, CCND2, CASP12, IL5,
IGFBP1, GAST, LAMB1, CHEK1, APOE, GABRB2, ANXA4, ID2, PRKCZ, NTS, ADORA1, VIM, CAV1, IGFBP5, KCND3, FYN, BDKRB2, UCP1, GABRA2, PVALB, RAMP1, PPARG, TFRC, TAT, RB1,
UCP2, CAMK4, MMP3, GDNF, CHRM5, PPARGC1A, HSP90AA1, TUBA4A, LDHB, NR1D1, MAOB, PRKCB, HTR2C, SERPINA3, PDYN, GRIA2, GRK2, APEX1, NR4A1, POR

Set: Heart Arrest
Link: http://ctdbase.org/detail.go?type=disease&acc=MESH:D006323
